U6 snRNA binding
Arabidopsis thaliana, Gene Ontology annotations

Binding to a U6 small nuclear RNA (U6 snRNA).

Identifier: GO:0017070
Parent terms: is a snRNA binding
Aspect: molecular function
Evidence codes: IBA biological aspect of ancestor; IDA direct assay; IEA electronic annotation

Genes annotated directly (3):
- AT4G38780 (pre-mRNA-processing-splicing factor-like protein): enables, IEA
- EMB140 (EMBRYO DEFECTIVE 140): enables, IDA PMID:34449907; IBA
- SUS2: enables, IEA

Genes annotated directly: enables, IBA (6):
AT2G05720, emb1644, LIS, MAC5A, MAC5B, MAC5C

Complexes and other annotated entities (4):
- LSM2-8 complex, variant LSM3B-LSM6B: enables, IDA PMID:23620288
- LSM2-8 complex, variant LSM3A-LSM6B: enables, IDA PMID:23620288
- LSM2-8 complex, variant LSM3B-LSM6A: enables, IDA PMID:23620288
- LSM2-8 complex, variant LSM3A-LSM6A: enables, IDA PMID:23620288
